Gene list: CAOV-3
Species: Homo sapiens
Database: Harmonizome dataset Klijn et al., Nat. Biotechnol., 2015 Cell Line Gene Expression Profiles
Set type: cell line
Association: gene-cell line associations by differential expression of gene across cell lines
Measurement: gene expression by RNA-seq

High expression (1280):
HACD2, EFCAB14-AS1, NXT2, MSH3, ZNF718, TFG, ZC3H14, CIP2A, ECT2, TRIP11, USF3, SPICE1, GCFC2, RC3H2, STIL, PPP2R3A, LRRC58, C6orf62, BBX, KIF11, GRAMD2B, KIF20B, SKIL, CEP55, UBE4A,
CMPK1, MRPL19, BRCA2, SLC25A17, CACUL1, EHHADH-AS1, OPA1, LRRC40, CLOCK, TTK, PAPOLA, ATP6V1E1, TWF1, ZNF721, CDC5L, PHC3, MT1F, MT1E, EHHADH, DEPDC1, UBXN2A, ITGB8, POLR2B, ARL13B, ZBTB6,
RMP64, RNF4, RALA, DPP8, USP18, PPP4R2, HAUS3, CHUK, ST13, RRP36, KIFBP, NCKAP1, BROX, HERPUD2, RABL3, MOB1A, KIF23, SEC62, RPP30, PIGK, LAMA3, USP1, DEK, ZYG11B, POLR3F,
SAMD8, MAP3K2, HERC4, REST, STAG1, FUCA1, BCL2L13, PWWP2A, ZNF41, PIK3CA, ARMC8, AS3MT, BORCS7-ASMT, ZBTB8A, SOWAHC, TOMM70, GDAP2, DENR, COA8, AQR, ARF4, GSK3B, CNOT7, SENP5, PDCL,
DCUN1D1, MAPK1, CENPQ, EFCAB14, LOC100132240, PSMD5, PRKCI, ABRAXAS2, LCOR, FERRY3, ZZZ3, DPY19L1P1, ZWILCH, NUSAP1, UBLCP1, TMED7, ERCC6L, PEX26, AIDA, KBTBD2, CWF19L1, MTF1, LAMP3, C4orf33, ATP6V1A,
PLEKHA3, ZNF148, EXOC6, PPP4R3B, PRPF38A, ETAA1, AFF4, TSSK2, RBM27, FER, MALINC1, USP13, NR3C1, BEND7, RUFY2, RAD51AP1, RCN2, PITPNB, DDX46, IDE, PSMC3, CD2AP, TASOR, TTC1, NHS,
COPB2, HOMER1, MYNN, NIPBL, STAM2, CTNNAL1, PGBD1, STXBP3, FYTTD1, DCAF10, ANLN, ECPAS, PIGX, KRR1, ATP11B, PPP2R5E, HSPA4, SPOCK2, EIF2AK2, SLU7, SMC4, IFT25, THAP10, PCYOX1, CCAR1,
MTMR2, PSMD12, LCTL, DNAJB11, UBE2Q2, SLC25A46, FBXO42, BID, FXR1, ARMC1, MAP3K7, LMBRD1, MT2A, R3HDM1, ZNF639, UBR2, JOSD1, ATXN7, MASTL, TNKS2, PPP4R3A, UBE2L3, ZSCAN12P1, VPS50, BMS1,
FBXO27, LRRC49, SLC49A4, SRFBP1, ZBED8L, MRPS22, SEPTIN7, GOLM2, INIP, PRPF18, C22orf15, DBR1, ZMPSTE24, PTPN4, KIF5B, EGLN1, EFL1, AGFG1, EIF5A2, SETD3, CPLANE1, BRIP1, SLC35A5, GTPBP8, MELK,
NHLRC2, DCLRE1C, SPRTN, ZNF141, UBR1, ZNF280C, HTT, TRAM1, SKP1, CDCA2, SYDE2, CTBS, TUG1, SSX2IP, MIGA1, GOLGB1, PURA, MCUR1, SCFD1, POGLUT1, PTPN2, MYL12B, M1AP, CUL2, RTKN2,
HSP90AB2P, NRDE2, ASB7, RABGAP1, MFN1, UBE3A, TMEM87A, CLCC1, GOLGA5, DDIAS, HMGXB4, RPN1, SRP19, NT5C2, THAP6, RANBP2, RIOK3, UBA6, PCGF6, SAP130, CDC23, YES1, PRPF40A, CMYA5, CDC27,
PAPOLG, IFNAR1, SYTL3, GMNN, SLF1, SENP2, HSDL2, NAT1, ZNF268, PARL, SLF2, PPP2CA, SIRT1, NDC1, RHCE, SLC35B1, CPSF2, ATG4C, ELOVL5, RAB21, NAA50, RMC1, ATAD1, CHMP2B, WDR44,
CGAS, MAP3K13, KRCC1, DTWD2, LYRM2, TMEM128, EEF1G, APPL1, ANKRD13C, ARL5B, UFD1, PARP2, NCEH1, TJP1, MRPL47, UPF2, IFIT5, HIVEP1, PLAA, RUFY1, BBS9, RNF145, GPR75, ZNF483, TDP2,
RBM18, CTDSPL2, MFF, MT1X, EDRF1, HAUS2, RAB14, THAP1, ATG3, AP2M1, AHCTF1, ASAP2, ZBTB26, RANBP9, CEP97, MIER1, FAM111B, SASS6, ACKR2, BMPR1A, UGGT1, TBC1D23, FMR1, NIFK-AS1, YME1L1,
NKX3-1, BMS1P20, YAE1, USP33, USP9X, GALNT3, HYKK, MFSD8, STRN, BCAS2, MIR3682, XRN1, BUB1, ESS2, CSGALNACT2, KAT7, RASD1, EEIG2, ERMAP, RAB42, YTHDF3, PKD2L2, HECTD2, KDELR3, TSLIG3B,
CNOT1, KDM5A, PPP1R21, TASOR2, SNHG33, WAPL, METTL4, G3BP1, GPRASP3, RAB23, TPRKB, NDUFB5, ACBD7, DMC1, SEPTIN10, RBMS2, DENND6A, HLTF, TMF1, TCFL5, MKLN1, DNAH14, SPAG1, ARCN1, MRPS10,
ZNF322, ABITRAM, ARSK, ALG6, SMAP1, ARIH1, MRPL40, OLA1, STX18, RASA2, PCGF5, ATPAF1, KPNA4, NAPEPLD, PTBP3, SATL1, HSP90AA1, RBM41, SENP1, DNAJC16, MMGT1, MTX3, MIR4657, TLCD4, NIFK,
CAMTA1, TTC13, USP46, RP9, PRKRA, ACOT13, LRRC1, ATR, RABGGTB, HSPA14, PPP2R5C, ORC3, SUPT3H, GNG10, C2orf15, PHLDB2, SNX7, KATNBL1, ERCC6, CRKL, CHRNA5, PTPN11, ANKRD26, SYNJ1, TUT4,
UTP11, THBS4, RHNO1, UBE2V2, CDK13, LMBR1, PHIP, DPH3P1, MFAP3, CCDC186, ZNF507, ECD, YWHAB, SRP72, MIR1244-2, PDCD10, SGCB, ZDHHC6, TAF1A, RPAP3, PHF3, NIPA2, RBX1, SGK3, PURB,
RCOR1, ARL6, KDM4A-AS1, SLC2A3, PDE4D, CLTC, SPOP, OTUD1, FBXO25, EIF4A2, IPMK, NBEAL1, YY1, NT5E, BCL10, FNDC3A, U2SURP, ZNF165, ROCK2, TXNDC12, CFAP36, TBCCD1, ZFAND4, HSPA4L, EIF4E3,
ZNF2, STAMBP, ZNF260, CEP76, SPON1, RAD18, ATP13A3, MKNK1, CSNK1A1, GDI2, B3GALNT2, RLF, ANKIB1, BTBD7, ZBTB1, ZNF695, MT-TI, LIPA, RYR1, PAK2, RPE, SLC51A, KCMF1, SLMAP, TRMT5,
PSME4, SPTLC1, SNX14, TUBA8, MOB1B, C8orf44-SGK3, SMNDC1, MRAP, GPR156, MTMR7, FOXJ3, CCDC112, GCC2, MED13, LYSMD3, SGO2, USP14, ZNF644, CALM1, N4BP2L2, ZNF70, SAR1B, C3orf38, NUP155, DNAJC28,
LRRC42, ZMYM4, LRCH3, RIMKLB, IL17RA, YTHDC2, IQGAP1, KAT6B, XRCC5, KANSL1L, MTPAP, CHMP1B, ZRANB1, CHM, GREB1L, SORT1, DIAPH1, CCSER2, LACTB2, PROSER2, TMED7-TICAM2, LOC644762, ATP6V0E2-AS1, DUSP11, PHTF1,
PSMA4, EPB41L5, GJA9-MYCBP, CASP6, MYCBP, LANCL2, TMEM41A, MPHOSPH9, SSC4D, C2orf69, TAF3, HSP90AA4P, WASL, APC, ESCO1, RAB18, RPF1, ZNF800, TRIM36, DNAJC19, DDAH1, LIMS1, WAC, IFIT2, VPS26A,
CHORDC1, SAV1, APPBP2, FBXO11, VPS54, CSNK1G3, AKAP5, TWSG1, PRKACB, MUC1, CHST15, SLC30A6, CCDC117, ERP44, PLOD2, NR4A3, SLC35A3, CSDE1, HSP90AB3P, UBE2K, WDR76, HAT1, GMCL1, TMEM39A, EZR,
UBE2D1, SKA2, ADGRG2, AP4S1, SVBP, PDS5A, CANX, SIKE1, TM9SF3, ZNF638, DHX57, CSNK1G1, TAF13, CCDC6, NRAS, ZNF654, RDH10, SMARCB1, DMXL1, CHP1, SEC22A, SNIP1, HUS1, CCNK, TCEAL8,
ZFYVE16, RAVER2, PATJ, COQ2, CSNK2A2, PSMD1, PTPN21, ZNRF2, CEP70, PDS5B, MIX23, SLC26A5, FAM13B, MOB3B, GLIPR1, RAP2C, ZNF252P, RP9P, HSP90AB1, PARP14, TAB3, PGGT1B, ZSCAN26, CEP135, PHOX2A,
B3GAT2, SKIC3, IMPACT, DNAH2, CLCF1, MOB4, SLC4A9, SCP2, GNG12, YIPF1, SLBP, PDE4B, OXTR, PPP3R1, GALR2, TMED10P1, PLEKHA1, NCOA4, EFCAB7, SENP6, MINPP1, VPS37A, ZNF180, POLQ, CEP162,
SNAP29, NKAP, LIN9, FANCM, USP6NL, FAM149B1, SP3, NOL9, MARCHF8, MORF4L1, PEX13, MCMBP, PJA2, ROCK1, PRRC1, RIPK2, C5orf22, GAPDH, RAB11A, NSD1, BLOC1S5, PTGES3, MICB, PKN2, RAB3GAP1,
GPX3, XPNPEP3, YIPF5, PPP6R3, DNAJC25-GNG10, IFT74, AKIRIN1, ZNF318, CAAP1, ARFGEF1, ARL8B, GRAMD1B, TYW3, PPP2R5D, ANKRD53, NMU, BET1, RTF1, TBC1D15, ZBTB38, NRDC, ACER3, MPP7, NEURL1B, SKA1,
ALMS1, BMPR2, TXNDC9, CETN3, TEAD1, ZNF770, SIX4, ZNF114, DNAJC2, MAGEF1, REEP3, GRIK5, LYAR, POLH, XRCC6, GAL3ST3, THOC1, FOXJ2, G2E3, TPMT, FNTA, GINM1, DEGS1, TIMMDC1, SPATA7,
LRRCC1, CTTNBP2NL, MEIOC, DCTN4, CDKL5, LOC286190, ARAP2, VAMP7, STRADB, TAF5, LOC100507424, C3orf52, TSLIG2, TMEM14A, KMT5B, BARD1, GGCT, CAST, DHX36, ACTL6A, ERLEC1, SNX24, PPP4R4, EXOC8, TMEM167B,
ABHD18, CHD1, CASP8AP2, ZNF765, EEF1E1-BLOC1S5, PLA2G12A, CAND2, GSKIP, AP3M1, MARCHF5, MKRN2, GTF2H3, KLHL27, PTP4A1, SFXN1, AVPI1, GRAMD2A, NUP160, PPARA, CDK1, OGFRL1, MED17, N4BP2, SNRPD3, TENT5A,
BMAL1, HMMR, SBDS, RAD23B, DTX3L, USP37, MAGT1, GNG3, UGP2, WFDC21P, SANBR, MARK3, BCCIP, CD109, SEC24A, BTRC, PTCHD3P1, BRAF, TMEM50B, SNX9, MED8, MT-TQ, DNTTIP2, ESCO2, SLC30A4,
WNK1, KLHL13, EIF3J, EIF5, MAPK8, GPBP1L1, SEC22B, WDR53, ATXN10, ISOC1, HDGFL3, ACAP2, RNF213, FBXO28, MBOAT2, F8, MKRN2OS, HEG1, GBP3, SFMBT1, PTPMT1, EXOC1, STARD3NL, NVL, UBR3,
IL10RB, DLEU2, TENT2, ORC4, TPM3, SCLT1, ZBTB46, RIGI, PPP2R2D, HSPH1, RAPH1, APOOL, MEIG1, DNAH3, SMARCA1, GPAM, EEF1E1, PARP9, VESTAR, CAPN12, MPHOSPH10, ANKRD6, CCDC43, NID2, NFU1,
DNA2, EEF1AKMT2, P4HB, GPSM2, VPS8, HGSNAT, EPC2, MAN2A1, GPR137C, AIRIM, TRUB1, THAP5, NRBF2, LOC100129361, KIF18A, LOC100335030, PDIA3, RBMXL1, PHC1, MRPS15, STAM, EFCAB10, ASTE1, POLR2C, PGM3,
SNX16, FAM111A, MYLK-AS1, C2orf42, UROS, ZFP69, ITGB1, BCR, C12orf43, PPT1, MAN1A2, GPRASP2, GEN1, RAB11FIP2, PRIM2, ZNF30, NMI, ATP5MG, SRBD1, ERBIN, PRIM1, SPECC1L, DHCR24, FOXN2, CDIN1,
NT5C1B, PLK4, ICA1L, NIPA1, EMSY, EIF4G2, SOCS6, PPA1, XPO5, MSH2, PALS1, ZBTB11, BTF3L4, STRN3, MED6, ICAM1, TMEM69, CTSV, MNS1, ATG4A, FEM1B, ASB14, HACD3, RARS1, ATP5MJ,
CTNNA1, WDR47, SYNCRIP, CEP89, PXYLP1, ZNF106, STAT1, DOCK7, CGGBP1, POT1, FUNDC1, UBXN7, SOS1, DOP1A, ASPHD2, ATP2C1, MATCAP2, OSBPL8, GPR39, TMEM87B, TCP1, PIK3C2A, NCAPD2, REEP1, ARMCX5-GPRASP2,
TMEM245, CCDC127, CCSAP, STK3, TUBD1, CCNJ, DCK, NFE2L2, TPD52, UBXN4, CHIC1, BAG5, MDFIC, TMEM167A, WTAP, PHAX, RASGRP1, SLC17A5, TLK2, NDC80, TRIP4, MAPK9, B4GALT4, USP39, MISO1,
HOXC6, RIMOC1, PIANP, RCAN3, PEG10, SIPA1L1, ING2, OSBPL9, MMUT, RNF170, PPCS, NR4A2, SON, KDM6A, TAF9B, DNAJB14, DSTNP2, PTP4A2, NFYA, MTMR10, GIN1, ZNF595, PPP1CB, FRYL, SMC3,
VCPIP1, PDE6B, GCLM, SLC15A3, SLK, MYO9A, DYRK1A, SLC30A1, PNRC2, LOC220729, TIMM23, MCUB, PGRMC1, CDC50A, ZBTB49, ZNF780A, SLC25A18, CHEK2, TIGAR, BIRC2, RAB5B, CEP57, ATE1, PLEKHA8, FANCI,
ZCRB1, RAB12, RAB41, NCK1, UBA3, ASCC1, CDC42BPB, THOC7, AGL, ULBP2, GMPS, TTBK2, EIF4EBP2, FBXO45, ADD1, C10orf88, CCDC138, PLEKHA2, ADAP2, TOP3B, MATR3, SLC25A1, SAP30L-AS1, DENND2C, CTBP2,
RAD50, SMCHD1, TLCD4-RWDD3, EIF2A, SNORA14B, RNF11, XPO1, MGARP, PNPLA8, KCTD6, SEC23B, SCAF11, CFAP20DC, KPNA2, PSMD2, MRPS9, NPHP1, HELLS, SMC6, SCML2, ZNF684, SPPL3, LIMCH1, SNRNP27, DZIP3,
ZNF92, TAF8, CUL4B, IFIT1, FKBP14, WARS2, TRIM37, CRYBB2P1, DEMA1, SCYL2, SEC23IP, CNOT4, LOC100652897, AMOT, LYPD1, GTF2IRD1P1, TRPC1, INTU, SGCE, CASP2, ZDHHC2, CCDC90B, RPP14, ATP6V0A2, SCG5,
CABYR, ACP7, NAPG, LGALSL, RBM7, TCF19, MKNK1-AS1, PI4KA, UBR7, AASDH, MAP3K15, LOC728323, RSBN1, MSL2, DNAJB7, SLC16A6, VPS41, UBE2V1, NXPE3, PCM1, ATXN3, C2CD3, UBE2A, PARG, NAP1L1,
SUMF1, ODF2L, SPTAN1, RLIM, PLK3, MFSD6, ACAT2, DNAJC9, TSNAX, UBTD2, UBE2W, PSMD6, MAP3K20-AS1, PAWR, PPM1A, ICMT, CCDC71L, GNAI3, KCNN1, ZFX, ZNF678, NEDD1, IFT57, LARP1B, HERC6,
PARD6B, C7orf25, COG5, PON2, RLIG1, KIN, DCBLD2, WDR36, NMD3, SHLD2, DUBR, TMBIM6, SLC25A40, FAM228B, MIR922, ESYT1, GLRX3, GNS, CROT, USP50, TUBGCP4, NIPAL2, SNORA29, HYCC2, SLC35D1,
HLCS, GNAZ, SCRN1, RABGEF1, ACP2, RND2, PDIA3P1, RSPRY1, KRABD5, TTL, PTEN, NCOA1, MAP6D1, CREBL2, DYDC2, ZDBF2, TYMS, COL2A1, HBEGF, DNALI1, MRAS, GLT8D2, MIR9-3HG, PRC1-AS1, UBE2J1,
SNORA40, KPNB1, RPL13AP20, OSBPL11, RUBCN, CLSTN3, RNGTT, LRRC57, ZNF184, PNPT1, IDS, NBAS, TMEM59, MMADHC, DNAJC18, DCP2, SUDS3, TMEM161B, VRK2, FANCL, SLC30A7, SF3B1, ORMDL1, RNF10, WDR5B,
ZRANB3, SEPTIN2, NEDD9, ZC2HC1A, FAM204A

Low expression (330):
TMPPE, PPID, GLB1, LOC100287049, EP300, ETFDH, SBNO2, LRRC56, EDF1, MAPKAPK5-AS1, RAB11B-AS1, DPM2, CTRL, PPOX, DCAF8, NDUFA7, URM1, TRIM41, CIAO3, MICOS13, HEMK1, NIT1, UQCR11, POLRMT, GFER,
AARSD1, MBD6, MIR611, SNHG7, KLF16, MRM1, NUDT1, SLC35H1, PHPT1, PAQR6, MRPS34, EIF6, ENDOG, SSNA1, SCAND1, OS9, SURF6, SNHG17, MYH7B, RHOT2, E4F1, DDX27, PPP5D1P, DLG4, LAMTOR2,
CCDC12, POLR2E, PFDN2, LSM7, TAF15, MOB2, TRAF2, PFKL, ADAT3, SPOUT1, LOC100508329, CENPT, MED22, REX1BD, CLPP, PMPCA, AMER1, SLC7A5P2, RABL6, PKD1P1, LONP1, R3HDM4, CSNK1G2, HCN3, TMPRSS9,
DOHH, G6PC3, SCAMP3, ACOT8, ALOX12, RPUSD1, STK16, MPV17, STRN4, ZSWIM1, RAB24, IRF2BP1, RRN3P3, NEURL4, LOC171391, PRR22, BRAT1, SPHK2, TPGS1, TEKTIP1, ZSWIM9, RALY, PLEKHJ1, RHBDD3, LOC100288123,
RPL36, GATD1, FBXO46, PTRH1, MVD, DNAJC17, PRMT7, GABPB1-AS1, LOC100630918, SGTA, RB1, SNRNP70, WASH3P, THOC6, C11orf68, SERINC4, CCS, SLX9, DNASE1, SNORD24, RNPS1, NNAT, LOC100652925, METTL26, INTS11,
ABHD17A, SIRT6, FITM2, USF1, TAF1C, RNF123, ENKD1, BRICD5, CCDC124, DUSP28, FBXO31, NUP62, AMDHD2, SPPL2B, CEMP1, CDK10, ANKZF1, CHTF8, SNRPD2, SEC31B, ZNF341, RN7SL2, NAT9, TMEM186, C19orf25,
SNAI3-AS1, NAA80, SNORA9, DEAF1, DTX2P1-UPK3BP1-PMS2P11, SPG7, PTOV1, DGKZ, CCDC50, LOC646471, MROH8, ENO1, TIMM13, HS1BP3, TTC19, HCFC1R1, MSTO2P, CAPN10, C19orf73, CLK2, TRPC4AP, ASH1L-AS1, NAGLU, RPL23AP82, NTHL1,
ZNF408, UQCC4, BICRA, LRRC14, SNORD84, CTU1, MIR4749, MED25, AP5Z1, TBC1D17, RPS9, LOC653160, GLI4, MIR1181, ZNRD2-DT, MIR1227, RPS28, PGAP3, SNHG11, PSMG4, ROMO1, NDUFS2, SCAF1, WDR4, ZDHHC24,
FLYWCH1, TOMM7, MTHFSD, CTSW, SNAPC4, BCS1L, IL4I1, YJEFN3, MNT, NUBP2, LOC100505564, CDC34, PTPA, FPGS, COX4I1, C1orf220, METTL25B, TMEM115, DRP2, ANKRD13D, GABPB1-IT1, KBTBD3, SAXO4, CDK4, CTU2,
PIN1, ZNF44, DDX51, MPG, ENGASE, RAB40C, FOXK1, OGFOD2, SART3, TSSC4, SLC37A4, D2HGDH, RRP1, RUVBL2, LOC143666, ATP5F1D, ALKBH7, PKD1, UFSP1, BBC3, PEX16, SNORD88C, MUC6, THAP11, SNORA17A,
AOC2, ZNF136, C1QTNF3, NDUFS7, IFT140, CNTROB, DOT1L, MED18, KCNIP2, GRIN3B, TSSK3, ZFR2, MLST8, MB21D2, PAN2, MSTO1, TRIR, DNHD1, NELFB, CCDC61, DMAC2L, ARRDC1-AS1, NFS1, CDK3, DCTN2,
PRCC, TBC1D13, RPP25L, CYP2D7, UQCC1, ZNF263, SPTBN5, TMEM250, MACROD1, COQ4, APBA3, NDOR1, FBXL8, RPL32P3, LOC730183, DUS3L, KMT2B, SNORD100, NDUFA13, SF3B5, BAIAP3, MT-TL2, MSH5, CHLSN, RPL18,
PIAS4, MIR4315-2, ZNF830, SSR2, LOC100506476, CNPPD1, STK36, DAZAP1, BACC1, ATPAF2, INTS1, ENTR1, EEF1AKMT3, RANBP3, ELOB, MRPL24, COX6A1, LINC01003, USP20, PKMYT1, ANKRD10, INTS15, SF3A2, SMIM5, CBX8,
C6orf163, EME2, INPP5E, MAMDC4, MAD1L1
